axon guidance (GO:0007411)
Danio rerio, FishEnrichr library GO Biological Process 2018

Set type: genes annotated to a Gene Ontology biological process

Genes (51):
- adcy1b (adenylate cyclase 1b)
- adcy8 (adenylate cyclase 8 (brain))
- apc (APC regulator of WNT signaling pathway)
- cdh11 (cadherin 11, type 2, OB-cadherin (osteoblast))
- cdh2 (cadherin 2, type 1, N-cadherin (neuronal))
- cxcl12a (C-X-C motif chemokine ligand 12a)
- cxcl12b (C-X-C motif chemokine ligand 12b)
- disp1 (dispatched RND transporter family member 1)
- draxina (dorsal inhibitory axon guidance protein a)
- dzip1 (DAZ interacting zinc finger protein 1)
- efna5b (ephrin A5b)
- efnb1 (ephrin B1)
- efnb2a (ephrin B2a)
- efnb2b (ephrin B2b)
- etv5b (ETS variant transcription factor 5b)
- fezf2 (FEZ family zinc finger 2)
- fgf19 (fibroblast growth factor 19)
- gdf6a (growth differentiation factor 6a)
- hdc (histidine decarboxylase)
- htr2ab (5-hydroxytryptamine receptor 2Ab)
- kcnc3a (potassium voltage-gated channel subfamily C member 3a)
- kif3a (kinesin family member 3A)
- lhx2b (LIM homeobox 2b)
- musk (muscle, skeletal, receptor tyrosine kinase)
- ndr2 (nodal-related 2)
- nkx2
- notum2 (notum pectinacetylesterase 2)
- pls3 (plastin 3 (T isoform))
- ppp1r12a (protein phosphatase 1, regulatory subunit 12A)
- ptch2 (patched 2)
- rb1 (retinoblastoma 1)
- robo1 (roundabout, axon guidance receptor, homolog 1 (Drosophila))
- robo2 (roundabout, axon guidance receptor, homolog 2 (Drosophila))
- robo3 (roundabout, axon guidance receptor, homolog 3 (Drosophila))
- rtn4a (reticulon 4a)
- rtn4b (reticulon 4b)
- rtn4r (reticulon 4 receptor)
- scrib (scribble planar cell polarity protein)
- sema3d (sema domain, immunoglobulin domain (Ig), short basic domain, secreted, (semaphorin) 3D)
- shha (sonic hedgehog signaling molecule a)
- si:ch211-127b11
- si:dkey-183c2
- sim1a (SIM bHLH transcription factor 1a)
- slit2 (slit homolog 2 (Drosophila))
- smn1 (survival of motor neuron 1, telomeric)
- tmem41b (transmembrane protein 41B)
- tncb (tenascin Cb)
- tnr (tenascin R (restrictin, janusin))
- top2b (DNA topoisomerase II beta)
- usp33 (ubiquitin specific peptidase 33)
- wnt8b (wingless-type MMTV integration site family, member 8b)
